Subacute progressive viral hepatitis (HP:0006572)
Homo sapiens, Enrichr library Human Phenotype Ontology

Set type: genes associated with a phenotype
Resource: http://www.human-phenotype-ontology.org/

Genes (9):
AXIN1, IGF2R, TP53, APC, CASP8, PIK3CA, PDGFRL, CTNNB1, MET
